Disease: stuttering
Species: Danio rerio
Database: Alliance of Genome Resources disease annotations
Description: An articulation disorder characterized by involuntary sound repetition and disruption or blocking of speech.
Identifier: DOID:0060243
Synonyms: acquired stuttering; adult stuttering; childhood stuttering; developmental stuttering; familial persistent stuttering; stammering
Parent terms: is a articulation disorder
Evidence codes: IEA electronic annotation

Associated genes (1):
- ap4e1 (adaptor related protein complex 4 subunit epsilon 1): implicated via orthology, IEA based on AP4E1 (Hsa)
